anodontia
Rattus norvegicus, Alliance of Genome Resources disease annotations

A tooth disease that is characterized by complete absence of permanent teeth.

Identifier: DOID:13714
Synonyms: complete absence of teeth; developmental absence of tooth; selective tooth agenesis with or without orofacial cleft; total anodontia of permanent and deciduous teeth
Parent terms: is a tooth agenesis
Child terms with annotated genes: hypomyelinating leukodystrophy 7 (1); Axenfeld-Rieger syndrome type 1 (2); solitary median maxillary central incisor (1); Schopf-Schulz-Passarge syndrome (1); GAPO syndrome (1); hypohidrotic ectodermal dysplasia (9); tooth and nail syndrome (1)
Evidence codes: IEA electronic annotation

Associated genes (6):
- Msx1 (msh homeobox 1): implicated via orthology, IEA based on MSX1 (Hsa)
- Dkk1 (dickkopf WNT signaling pathway inhibitor 1): implicated via orthology, IEA based on DKK1 (Hsa)
- Mmp13 (matrix metallopeptidase 13): implicated via orthology, IEA based on MMP13 (Hsa)
- Gli3 (GLI family zinc finger 3): implicated via orthology, IEA based on GLI3 (Hsa)
- Polr3gl (RNA polymerase III subunit GL): implicated via orthology, IEA based on POLR3GL (Hsa)
- Mmp9 (matrix metallopeptidase 9): implicated via orthology, IEA based on MMP9 (Hsa)

Further genes annotated to more specific terms (15):
Cst6 Antxr1 Edar Polr3a Shh Pitx2 Kdf1 Lef1 Edaradd Wnt10a Nfkbia Hmgn2 Eda Traf6 Ikbkg
